Organism: Homo sapiens
Source: ChEA3 tissue library, innate immunity
Content: genes co-expressed with the factor in samples of this tissue

Co-expressed genes (300):
ZNF222, MTRR, VAMP7, ABL2, ZNF416, ABRAXAS2, RPS6KA3, ZNF317, KBTBD8, IL6R, FBXO28, MTRF1L, RNF6, MGAT2, TMED5, COQ10B, NRBF2, PPP2R5A, DERL1, ZNF267, PPP1R10, ZDHHC5, SELENOF, ZNF646, ZNF274,
ZNF547, LONRF3, PHF5A, STX3, E2F6, ZNF800, TMEM39A, SPTY2D1, RPRD1B, RNF111, CDK7, ATG4A, POLR2K, SNX9, ZSWIM3, NANP, SEC23IP, ODR4, ACSL4, ZBTB9, TRMT5, ZNF140, RNF185, ZNF256, TMED6,
BRPF1, ACSL5, NSMAF, C18ORF21, ARL8B, ZSCAN32, PCYT1A, ZCCHC2, RP11-456P18.2, GUCD1, OTUD4, NFE2L2, TRAPPC8, CNOT11, NAT1, MORC3, SERTAD2, CHUK, PRKAG2, DHX8, ARHGEF2, ENTPD7, EGR2, POLR2C, CCNC,
PPTC7, LRIF1, ATP11B, NUP98, RP11-611O2.3, FNIP2, RP11-453E17.3, ZNF600, PURB, ETF1, ARHGAP10, UTP14A, EXOC8, RAMACL, GORAB, DHX15, USO1, RABGEF1, LL22NC03-80A10.6, WAPL, FMNL3, SEPSECS, PRELID3B, NPLOC4, MRPS22,
ZNF202, AP3B1, MEF2A, GTF2E1, GLS, BRD2, MAD2L1BP, AMD1, FASTKD2, ALKBH1, RUNX1, ABHD5, TANK, LINS1, ANAPC10, RNFT1, DGKH, CMTM6, PLEK, PDCD10, KICS2, EMP1, SLC35B3, ELF1, CDKN1A,
DOT1L, MOB1A, FBXL12, PUS3, CTNS, FIP1L1, SIRT7, RASSF3, ASAP1, UBE2Q1, WDR20, RIOX1, ATP13A3, ZNF324, PLK3, ATF3, SLC25A33, EFR3A, AL109923.1, RBM22, LRRC8C, ADO, NSUN3, CEP20, HOXA1,
IGLV5-52, MED17, TMX2P1, PHACTR2, CRLF1, MAP3K5, USP15, SGK1, NAA50, CC2D1B, TRMT10C, C6orf120, PPP6R3, NUP188, TIGD6, TOPORS, ATF1, CHFR, MRPL50, RIOK2, GPBP1L1, AFTPH, STYX, SEC23B, CD59,
LTAP1, PTPRE, ANKRD49, M6PR, OSBPL8, C8orf76, TRIP12, SLC30A6, BMAL1, WDR33, TSLIG3A, PSME4, MAFK, SPRTN, ATF6, USP12, DHX34, WDR1, TMEM123, SLC25A13, THAP12, EIF3D, RASAL2, CHST11, INO80,
STK10, DOLK, PLPBP, ALCAM, PNP, TMEM260, EIF1AD, ETS2, GLRX2, UBE2D3, MBP, C10orf88, TP53BP2, NUFIP2, ARFGEF2, SLC43A3, UBLCP1, KLHL21, RGCC, LAMTOR3, LDHAL6B, ZNF697, HOMEZ, ZBTB40, TMEM69,
BCL6, ANO6, LCP1, TDG, DENND1B, FGFR1OP2, COPB1, SLC25A32, MFSD6, SACK1G, C2orf76, NPC1, ARHGAP31, ZNF17, SCML1, ARPC5, E2F4, DAP3, BZW1P2, ASB7, PNO1, CD164, C14orf119, SHLD2, RNF13,
AC013461.1, SBDSP1, EPG5, TFB2M, MTHFD2, NUMB, TNFSF14, PSEN1, YRDC, BLTP3B, ZNF350, HMGXB3, BCL7B, PRPF4, GLA, ANXA1, LIMS1, ANKRD66, PDE12, CD53, DYNLT2, HIC2, MRPL39, CFLAR, UBE2W,
PIK3CB, POC1B, LITAF, SH3BGRL, GIN1, PPRC1, RC3H1, IPO13, LARP4B, AGAP6, JARID2, DDI2, MAP2K3, ATP6V1B2, SOCS5P4, NABP1, BAG3, TPT1, BTG2, ITGA5, PPARG, AFG2B, PCID2, MPC2, ZNF805

Transcription factor: ZNF597 (zinc finger protein 597)
